Organism: Homo sapiens
Source: GTRD 20.06 (part 2 of 7)
Method: at least one ChIP-seq meta-cluster of the factor in the promoter, -1000 to +100 bp from the transcription start site

Bound genes, continued:
TAB3, DIMT1P1, AP3M1, MT-ND4, METAP1D, PARP2, SRP54, ELOVL1, RASGRP3, AP003068.1, ENSG00000228262, ENSG00000224987, CPSF7, ENSG00000280040, MIR3681HG, KITLG, RERG, SLC9B1, PML, LOC102723971, ATG4A, ZNF433-AS1, TLK2, MIR4522, CEP104,
STX5-DT, ELOC, SKI, TRIM67, ZIK1, TMEM256, NKAIN4, ALKBH3-AS1, ENSG00000273724, GNAT1, TIMM17B, ENSG00000283467, GTSE1-DT, POU5F1, MTURN, DYNLL1, MIR6081, CDKN2A, ENSG00000273270, ENSG00000225234, ADGRB3, ATP13A3, IL12A, NF1P5, ENSG00000225978,
SUFU, U2AF2, RN7SKP232, RNF146, RPS27, XPNPEP3, ZNF544, TMEM72-AS1, HRK, MIR203B, C8orf58, GABPB1, NLGN4X, C16orf86, MTARC1, ITGA6, PAXBP1-AS1, HEXIM1, AGXT, TTC4, TSPEAR-AS1, TMEM277P, TMEM138, ENSG00000249973, WRAP53,
PALMD, LINC02897, BUD13, ENO4, TENM2, TIAM1-AS1, ENSG00000279491, ZNF436, ENSG00000275294, ZNF7, ZNF483, XRN1, ATP2B4, RBM8A, SRP19, Z98752.1, C15orf61, TMEM53, NAT9, RPS24, IMMP2L, LZTS3, BTAF1, AC124276.1, IRAK4,
CCDC186, IGLV7-43, PDK3, CCR7, EOLA2-DT, FLVCR2, ENSG00000224367, AL354707.1, C3orf62, LINC01293, PPP5D1P, TUSC2, WDR54, ENSG00000273299, ASB2, STEAP4, DCAKD, HBEGF, RPS14, LINC01300, ZNF761, ENSG00000245694, ENSG00000283299, RAB29, MARS1,
FAM157D, AC084291.1, PCDH7, MIR384, LOC105372969, BMF, LARS1, MIR9-1HG, PCDHB3, GLYATL1, SIRPA, LRRC61, PARS2, AC018553.2, RNF40, SNX18, PDE11A, AL583722.2, LOC101927410, INPP4B, USP37, CCRL2, NDST3, AL162171.1, FYRD1,
MPRIP, LOC105373888, TRIB3, RNA5SP89, BMS1, MBOAT7, CHRNA4, RAP1GAP2, OCRL, NOL4, GRIP2, KIF3C, ENSG00000279655, TACC3, RNU6-92P, ANKRD62, RAP2C-AS1, TMEM101, ENSG00000280035, LMTK3, RPL3, AL139035.1, H2BC8, MT-CO2, TRPC4AP,
TXN2, FZD5, ENSG00000236527, DBNDD2, CYB561A3, AC013762.1, FXYD6, B4GALT1-AS1, GPR39, ENSG00000275693, AMFR, PHYHIP, ZNF300, AP5M1, ENSG00000226853, ZSWIM2, BAK1, TPST1, GGCT, ENSG00000263063, RPL11, CD99P1, MADCAM1, AC008608.2, TMEM87A,
SLC13A5, TNFAIP2, PEPD, SHFL, PHACTR3, CLIP2, PDE4DIP, IL17RD, ABHD17A, RNF157-AS1, NDUFB10, AP001267.1, NEDD1, KCNJ3, NEIL1, TIFA, TMPRSS6, TMEM266, ENSG00000229862, ZSCAN18, ENSG00000254732, ENSG00000267385, PNKP, STARD9, LOC284788,
ANKRD52, CSPG5, ENSG00000227962, AK9, ENSG00000282995, AC015795.1, WDR48, TCTN1, POP1, ENSG00000283619, ARFIP2, NDC80, ZHX2, PAGE4, ABCA17P, PEX14, TMEM178B, ELN-AS1, BORCS5, CNR1, PRMT5, ENSG00000259066, ZNF432, AC018445.1, FAM124A,
FYN, HES5, DDHD2, SMIM5, ENSG00000238132, PARVB, CEP290, NDUFB5, PFAS, NFKBIE, ADPGK, CSRP1-AS1, ATP2A1, EAF2, DNAH2, KCNK13, SIRT4, CDKL5, SLC22A31, IGHV1-45, FAM47E-STBD1, AC027801.1, ENSG00000229970, ARHGAP44, COPZ1,
MSC, TMEM70, ENSG00000258955, DIMT1, ENSG00000255663, ARID1A, BATF2, AC104316.2, MIRLET7A1, ARAF, FAM114A2, MCOLN2, SMARCB1, SELENOT, LOC124903387, IL34, CIP2A, LOC101928565, ENSG00000253320, AC010319.3, SLC39A5, KHDC1-AS1, AC092139.1, CRYBG2, GABRA4,
GAS5, NFATC2IP, RTEL1, WDR6, GGCTP1, PEX3, EPPK1, ZNHIT6, ECHDC2, IGFBP6, MORN1, AJ003147.2, CFAP52, RNF19B, NIPSNAP1, H2AC17, DNAL1, TRGVB, ENSG00000275210, AP001178.1, SRBD1, AC110285.5, U47924.2, SLC41A3, ENSG00000223797,
ENSG00000257520, RSRP1, AP001363.2, KCNJ5-AS1, XRCC1, AC132872.1, ATP2B2, ENSG00000206417, AF124730.1, ISL1, MTR, LINC01266, CAAP1, LCN2, CCNL1, AC007493.2, PDCD2L, RNU6-620P, ECT2L, SLC25A45, CT62, SEZ6L, GPATCH3, ATP5PF, RPEL1,
LDAH, TRA2A, TMEM203, NPR3, DNAJC21, EPB41L4A, FARSA, ZNF605, STEEP1, TPMT, ORC5, AC020978.6, ENSG00000281721, APLF, MIR4432HG, RHOB, SCAND1, RNU4-39P, KDM4A, AC040914.1, CCDC102A, FKBP15, SNORD24, RAB42, AC005789.1,
NDOR1, LOC124900433, POMGNT2, CHMP5, ENSG00000251015, GADD45G, ELOVL2, CDADC1, CREG1, ENSG00000225253, MOCOS, CZIB, SRC, ZNF132, EXO1, RAF1, LPCAT3, UBR1, RNU6-407P, ZNF703, TRAJ7, AC011586.1, SERPINA3, C18orf54, TAF9B,
C2CD5, LRMDA, TESPA1, GID8, CDC42SE1, HAVCR2, ASTN1, ENSG00000256632, ENSG00000269154, GTF3C6, PNMA1, FUNDC2, LRRK2, CD72, MFSD1, AC243571.2, GHRLOS, SNORA9, ENSG00000265257, RASGRF1, MIR5708, FSAF1, RABGEF1, FAM76B, HOXC13,
TRAJ32, RUNX3, PLA2G2F, ELL2, AC004233.2, AP3M2, ENSG00000203441, MAP2K7, BPI, ENSG00000275395, SHROOM3, RPL27A, ARSL, SVOP, ARVCF, SIX2, TERF1, Z98752.4, SMYD4, ENSG00000253396, FBXW8, VAV3, HCCS-DT, HPS6, SMU1,
TARBP1, AL109614.1, RNPEPL1, TRBV8-1, GNA15-DT, AC005920.1, TCAIM, AP005329.3, AC016831.1, GRHL3, KIFC2, ARGLU1, ENSG00000233038, ALOXE3, PRKAB1, BOLA3-DT, ENSG00000270069, AC127459.1, ZHX1-C8orf76, PPP1R26, RNF43, TOP6BL, ZNF436-AS1, PTGFRN, ENSG00000188459,
TIGD4, EPB41L5, MCU, SORBS3, ENSG00000244627, BDNF, ENSG00000230832, NPIPB15, MRPL37, ZNF564, MGAT5B, SERPINI1, AC007250.1, ENSG00000270761, CYP4F12, MELK, GALM, METTL3, BNC2, MTIF3, RC3H1, GPALPP1, RUVBL1, SDC2, AARSD1,
OCA2, SLC9A8, ENSG00000253563, LINC01531, GABRP, PARVA, NMRK1, DPY19L1, CNGA4, ADAM10, PCYT1B, PKP3, PIWIL4, PPIL4, AC012368.1, ENSG00000262561, ZNF778-DT, ENSG00000228835, AP1M2, NAIF1, SYT12, AC118755.2, TBCB, RPL27, ENSG00000234494,
TLCD3A, PPFIA2, RNFT2, STK40, RMDN1, ENSG00000268889, UBE2Z, NDUFAF8, FAM241B, ERCC3, NSMAF, CDKN2C, MAMDC2, LOC124903372, HNRNPL, NDFIP2, UNC13D, LPAR5, ENSG00000234962, RPL9P14, HYMAI, LOC124909496, PRICKLE2-AS3, TMEM39A, RCHY1,
RN7SL756P, ZC3HAV1L, SSTR2, CEP170, ARF4, AC022146.2, DPM2, BICD2, RABIF, ECSIT, SERPINB8, PPP2R2D, NUDT19P5, LYPD3, ACP7, MAGEE2, MAP4K3-DT, CSGALNACT2, ENSG00000266969, GRM7-AS3, DNAJC30, DOCK5, ZNF451, AGBL3, GATB,
DOHH, FARS2-AS2, FGF14-AS2, ATAT1, HECA, DLGAP1-AS6, ENSG00000249262, RARG, DKK1, DENND1C, C1orf50, GCLC, PDK2, ZBTB44-DT, RNASEH2B, PGAP1, ZNF879, CTNNBL1, ATP5MF, Vault-3, AC022364.1, SIPA1L1-AS1, ZNF473-AS1, ENSG00000263627, DYNLT5,
AP4S1, hsa-mir-423, WDR37, NCOA6, TSNAXIP1, POPDC1-AS1, INAVA, BMPR1AP1, SPATA2, ENSG00000203397, MLST8, MAPKAPK5, AC079171.1, TLR6, HDAC7, RECQL5, ABHD10, PRKAG2, ENSG00000240180, CAST, TK2, AP001107.3, LINC02288, STK4-DT, ENSG00000230658,
APOB, ENSG00000227959, ENSG00000253266, NT5M, NR2F2-AS1, VGLL3, AFAP1, DUSP22, CCDC102B, MIR4258, ENSG00000259826, MYBL1, STX11, JADE2, RNF213-AS1, EEF2K, MIR4422HG, PMF1, ZNF507, RELN, RN7SL477P, SLC25A25, CD69, ENSG00000224043, RTN3,
MELTF, ZNF593, RAB4A, ENSG00000275130, RPL13P5, TMEM120B, MAP3K15, SNRPE, SYNPO2L-AS1, ORMDL1, AL139246.4, SYN1, RNVU1-22, COP1, EMBP1, SMIM13, VASP, LINC01844, ARHGEF37, ACP5, DIPK1B, FRAT1, AC145423.2, SPPL2A, BUD23,
SSNA1, AP002358.1, PEX16, SYVN1, HK2, RASSF3-AS1, EEF1AKMT2, ENSG00000206549, PTN, AC211433.2, SP5, NUP50-DT, IKBKB, ENSG00000226644, SGCE, TUBB6, OGDH, U2AF1L4, AL355803.1, STK16, TMEM139, S100A8, SHROOM2, SIRAL1, CAPN9,
RAB3D, SLC32A1, ENSG00000238049, TTC36-AS1, IZUMO1, ZNF431, ENSG00000233806, ENSG00000276958, STARD3NL, LINC00589, CUL2, AL121829.2, TAX1BP1-AS1, ABCA4, UBQLN1, ENSG00000228512, ENSG00000259577, AC246785.3, ZFP69B, DNASE1, RAD54B, WBP2NL, FBXO2, ENSG00000229922, RIPOR1,
CDIPT, ENSG00000265888, AC034102.3, FGD3, RPS7P3, ENSG00000228242, LOC124903956, KYAT3, PIM2, ENSG00000261553, CPSF2, TIMM50, RIOK1, ENSG00000213297, GGA1, NBPF11, LOC100507053, DNAJC9-AS1, ENSG00000186301, PDCL3, AC254629.1, DUS2, AC079790.1, NT5DC3, SMIM2-AS1,
ENSG00000220804, KAZALD1, B4GALNT2, LAMA2, RBM4B, CARD10, GPATCH2L, WDR91, DIS3L, BRINP2, MAZ, HOMER3, RPUSD1, PLEKHA6, TLDC2, MIF, NDE1, IZUMO2, SLC39A6, ENSG00000230955, AK4, ACE2-DT, PRDX4, LINC02965, BASP1-AS1,
CCDC148, LINC00989, PRIMPOL, NAB2, NUDT9, FCRL2, BIRC5, AC008764.7, DAP, ASTILCS, H1-9P, VGLL4, SMCHD1, ETNPPL, TMTC4, TSPYL1, RPS6KL1, CACNB1, RN7SL121P, VCF2, ENSG00000232788, CRTC3-AS1, CACNA2D1, ZBTB42, ICAM1,
AL132857.1, PDSS2, CLCC1, NUDT4, NDUFA8, DDX21, SZT2, BRD3, AC243585.2, TSC2, PDXK, CAV2-DT, IK, IP6K2, OCLN, AC087392.5, SNORA73, PCGF3, AFF2, ENSG00000251311, CSTF1, ENSG00000232487, EPC2, RNU7-160P, CACNA1A,
GRID2IP, TAMM41, H2BC17, FZD4, PHGDH, PPTC7, AC136475.5, MYCBPAP, YME1L1, PPIF, XPOTP1, CPS1, PBX3, RPS25, LBH, CACFD1, ZDHHC22, BHLHE40, ZFYVE1, TENT2, AKAIN1, EDN1, ENSG00000273217, PCED1A, SSBP4,
CSPP1, STK24, ADGRG1, PRMT6, RCOR3, IGLL5, AC099552.3, PPP1R37, ZNF781, EPM2A, ALKBH5, MLEC, SLC4A8, EIF2AK4, BSDC1, SETD3, SRPK3, ENSG00000236894, ENSG00000268723, ENSG00000261416, SLC25A6, MORN2, OSTC, RN7SL266P, CA3,
SLC36A1, MAP1LC3A, MT-ND5, FLVCR1, SLC26A9, AP001046.1, IRS2, TXNL4A, SETD5, TCP11L1, EPS15-AS1, ENSG00000253330, MEGF10, ENSG00000144785, PFN1, ISG20, ENSG00000242073, DYDC1, ARRDC2, AC068473.5, RNF11, TPR, CLDN14, ENSG00000271136, SERF2,
CDC37L1, IGSF9B, ENSG00000259251, BBS7-DT, COX7B, ENSG00000280151, PPP3CC, LINC00862, DDX19B, ATP6V0D1, KIF23-AS1, AP001469.3, ENSG00000267760, PHACTR3-AS1, MSMO1, FCER2, KIF21A, TRIB2, AC092119.3, MFSD6, KDM5C, CSNK1G2, RABL2B, COX6B2, KIF18A,
AC124861.1, ENSG00000230992, ESYT1, CFAP96, ABHD8, ENSG00000250678, EVA1C, PTCH1, ENSG00000258748, ENSA, CLDN3, NRL, CYP21A2, MAP4K2, MYBBP1A, Z94721.1, TSLIG3B, KAZALD1-DT, PCYOX1, CGRRF1, ENSG00000253691, NUP160, THUMPD2, ASPA, SUCLG2-DT,
FBLIM1, ENSG00000249786, FBN1-DT, PTOV1, ENSG00000273571, WDR13, ENSG00000172014, ENSG00000279387, MCM7, NRXN1-DT, HHIP, CFAP74, BCAN-AS2, POLR1HASP, EXOC3L1, SNORA3A, ASXL2, RN7SL231P, SETD1A, EPB41L4B, TDRD5, MIR3180-4, ENSG00000259080, LYRM9, MRPS18C,
NOA1, ENSG00000257052, TMEM127, ENSG00000237863, TWF2-DT, AP1G2, ENSG00000275908, H3P43, AC073957.2, XPA, MAFG-AS1, TUBGCP3, GPATCH2, EIF3B, WDR62, ABCA7, CHRNA3, SERINC5, STK11IP, AP001208.1, KCNC1, CFAP99, FCMR, FARSB, DGKB,
KPNA3, CCNL2, PDLIM4, MBD4, MT-CYB, KIAA1614, GPR158-AS1, LGALSL, IGHJ1, EHF, TMEM14A, ZMAT5, ZDHHC24, ENSG00000224666, WDR49, PGAP4, FRY, ATG2A, GATA6-AS1, ANKRD12, LDHB, ZNF322, SLA2, LOC100652758, RASA2,
SNORD101, ENSG00000276386, HCFC1, ELMO1, IDI1, ENSG00000254427, FNIP2, AC138646.1, ECT2, MAPK6, FARP1, HERC4, MT-TR, LOC105374796, TMT1B, ENSG00000267314, AC004156.1, LRRC63, PDIK1L, PEX39, ENSG00000169075, ENSG00000258655, AL008718.2, AL050320.1, ENSG00000146147,
GCN1, MIR5691, LOC105370969, ANK1, MIR6790, MIR4645, ENSG00000250519, CFAP418, TOR2A, KRT32, ENSG00000268173, GPR19, ENSG00000256159, SMURF2, RANBP6, AL450263.1, HMX1, GOLGA2, IGF2BP1, AC087235.2, AP001063.1, PATJ, MTMR9LP, ENSG00000224238, AC245014.3,
CPNE4, DHFR2, POP4, ANAPC11, RBIS, IRX6, TSPAN12, CBR1, LINC00906, ZHX3, WDR89, TTC9B, CC2D2A, PABIR1, GGA2, IPCEF1, LRRC74B, PCDHAC2, PLK1, P2RX2, GRHPR, CDKN1C, IBA57-DT, TNIK, ENSG00000259054,
RN7SL273P, ENSG00000224535, RUFY4, PLEKHG4, PRMT5-DT, DHRS1, HACL1, AC083801.2, RBX1, NRF1, ENSG00000249898, GKAP1, PLAC8, INPP5A, DENND1A, H4C3, LINC00863, GSN, RNU2-4P, ZFP62, AMPH, SBNO1, LOC100996660, SLC28A2-AS1, DENND4C,
MGAT4A, FSTL5, TCF25, CLPP, OTUD4, ENSG00000236773, PHF2, ENSG00000204434, ZNF516-AS1, NRM, PDSS1, ENSG00000229172, AP001267.2, IMPA1, AMZ1, AC006205.1, ENSG00000225118, SETD9, LOC101928965, UBE2I-AS1, SRGAP1, CENPE, RASA4, TESK1, RRS1,
CCN5, CHKA, EBLN3P, ENSG00000258048, CCDC15, RNF2, NUDT21, FLII, ISG15, PRPF40B, MIR3189, TRIM46, CFAP36, CFAP97D2, C10orf67, OLIG1, GLB1L, HSD17B4, CLN8, AXIN1, FBXL8, TAOK1, IFT52, MRPL53, SEPTIN9,
ENSG00000205464, COG1, VPS54, WDR45B, FCRLA, ENSG00000273961, UAP1L1, CDC5L, LOC105371430, CRACD, CCN3, ENSG00000226435, RPS10, ZNF571-AS1, NCALD, TOMM70, CD160, PPID, EBF1, ASGR2, DRC8, FOXQ1, GMPPB, RNU1-103P, NDUFV2,
NAMPT, MEX3D, ENSG00000267395, LDLRAD4-AS3, SCARA5, PRKCZ-DT, LOC101927344, ENSG00000224318, CWC15, LINC02743, EIF3D, ENSG00000279584, FAM3A, TAFA5, NANOS1, TMEM187, IGHV1-18, ENSG00000188365, KATNAL1, SCMH1, CD3G, ZFAND3-DT, AGBL5-AS1, ENSG00000232480, LINC00869,
DRC9, ENSG00000259854, CLPX, GBX2-AS1, TLE3, LINC02961, C8orf76, FZD2, MZB1, LDLR, AC005785.1, AC127496.6, NR3C2, SS18L2, DDX11-AS1, ENSG00000159712, SNHG12, NAPG, C19orf81, ENSG00000162685, SLC38A4, TMEM9B, ANAPC2, SMC5, PMEL,
FSD1L, LINC02716, NBPF19, LRP1, LINC01431, CLIC5, NHP2, NFKBID, ZNF526, POP7, ZNF180, HDGFL2, TOM1L2, PEX11G, CEP112, RNF212, LINC01558, FLJ46284, AC068831.6, KIF26B, AL441943.2, CCDC13-AS1, HTR5A, POLE, STMN1,
ENSG00000254067, ENSG00000283590, ENSG00000230337, FAM229B, UBAP2L, MTFR2, MIX23, AMOT, RFK, LOC102724159, ENSG00000277460, ENSG00000235338, MIR4487, ENSG00000272556, B4GAT1, LMBRD1, ARHGAP5, ATP2C1, TPST2, KHDC4, RXFP4, TERC, NIBAN2, NLRP12, DHRS4L1,
RNU5E-1, SEMA4C, ELMOD1, PPT2, TAF1, RPUSD3, HDAC2, SOWAHC, ZNF765, AC008443.4, TMEM105, SLITRK5, ENSG00000260874, ENSG00000228839, ANKRD26, ENSG00000179899, NUCB2, LACTB, RPP25, LOC124904613, TLR4, TYW2, SLC46A3, IFITM1, SIN3B,
MYO5B, LINC01132, SLC7A1, ATF6, RBCK1, CDC34, KCNT1, CSNK1E, AC005562.1, SCRN2, UGT2A3, CHCHD2, SLC9A7P1, KHK, NFKBIZ, ENSG00000272647, FHL2, ENSG00000278499, ZNF580, GPR137C, AMBRA1, IGLCOR22-2, KRT7, CYSTM1, DAGLB,
NAGK, HOXA11-AS, AC026401.1, SCIRT, FLT3, LOC105371200, SYAP1, ZFP91, SLC35E4, HAPSTR2, G6PD, ABCC2, PLD3, AKAP3, C2CD3, PLXNB2, ZFAND2A-DT, ENSG00000267484, AC010973.2, ENSG00000254633, MAGT1, SDHAP2, ORMDL3, ENSG00000266101, MIA3,
SLC45A3, AL357140.2, AC007834.1, TRIM62, GNA12, AC092747.1, SRD5A3, ENSG00000269095, PLCG1-AS1, ZC3H18, MID1, CLIP1, GTPBP8, MIR6509, AC105345.1, DECR1, CPNE2, ENSG00000268804, CD53, NME1-NME2, MPI, PARN, LOC102724023, LINC00466, C17orf100,
AHSA1, SLC25A39, PTCH2, ZNF41, TMEM141, AKAP6, ASB6, RIPK4, FZD1, ATP1A1, CAMK2D, RAB22A, SEPTIN5, FAM167B, OSTM1, TMCO1, SSH3, MIR2113HG, RAB6D, MCF2L2, ICA1L, LOC101927018, TWSG1, HEATR4, CDH20,
ANKRD7, DUSP10, SIGLEC8, DPF1, PMS2P3, STK25, ATN1, METTL2B, ENSG00000267144, SLC25A43, THOC7, LCN8, ADCY4, ENSG00000261147, SSBP2, LONP1, LINC02980, TRBVB, ENSG00000279068, C16orf46, SPOCK1, CACTIN, WWC2-AS2, IKBKE, C9orf72,
PHLDA3, LOC100129847, NLN, C19orf38, ARL17B, TSTD2, HLA-DMB, DIO2, ZNF474, MAX, RNU6-599P, DUT, ENSG00000255073, PTPN1, ARHGAP30, PKP4, MIR8064, ENSG00000278934, ENSG00000228918, PRSS8, MBD1, PACS2, GIPR, TRAK1, AL139161.1,
LINC02259, ENSG00000256615, ZNG1A, RNF39, ZNF462, USP8, NLRP7, ANKRD36BP2, AP001596.1, LINC01278, AC011481.1, PPM1L, ZBTB33, ENSG00000250344, AC003982.1, ENSG00000280247, EFNB2, FOS, RPS23P3, H2AC6, ENSG00000244573, GNAO1, LOC124901990, MIR3188, FASTKD5,
ENSG00000272969, CDH26, SOD1, PSORS1C1, NDUFB8P2, EHD1, PSMB9, CLIC2, MIR3926-2, ZNF614, IFNL4P1, ICAM5, RNA5SP237, AC093512.1, RNF213, CYP19A1, LINC02547, MXD3, AS3MT, AL161640.1, RRM2B, PAGR1, MIRLET7I, LRRC52, PDZD11,
TMEM170A, PYURF, THUMPD3-AS1, CSK, SCN9A, SCAMP1, PGM2, PPP1R13B, AD000671.3, ENSG00000272259, AC026124.2, STAM, FAM133B, RNF103, DHX36, ILF3, AC007991.3, AL627171.1, FGF18, UCHL3, RPS6P17, LOC105370489, AL359258.2, LINC02590, ZNG1E,
NIN, DCLRE1A, ENSG00000233672, MIR4696, RNU6ATAC39P, SF3B3, GPBP1L1, MIR6892, AC079305.1, AP005131.3, LOC105372480, TMEM179B, OSGEP, SSR1, MIR4774, BACE1, AL590235.1, CARS1, SYNJ2, EBF4, RING1, LACTB2-AS1, CDKN3, AL360268.1, OSTF1,
ENSG00000250282, ILRUN-AS1, GNRHR2, COTL1, KAT7, GARRE1, CDK7, USP16, VCPIP1, SF3B5, S1PR5, FOXD1, RAB40C, RDUR, TBXAS1, ENSG00000258657, ENSG00000251209, CIDEB, CYP2W1, NELL2, LIPT2-AS1, RPS21P5, LOC124905951, PUM1, SMN2,
TRBV7-9, GRIPAP1, FOXP4-AS1, ENSG00000259513, CASP8, LINC02289, CETP, LINC02722, ENSG00000165121, SORBS1, RNU6-2, ST7-OT4, GTF3C2, GMPR2, TP53, ENSG00000279500, C2orf72, WDR35-DT, FASTKD1, EFCAB10, ENSG00000269107, RPS14P10, PTGES3, BRAF, CTDNEP1,
RPL32, AC106874.1, CEP95, PIK3R6, MIR4530, PPIE, AL078587.1, MAGI3, CPNE5, MAN2A1, RPL17, DPY19L2P1, NUP88, AC005332.1, ULBP1, ADAMTS10, IL1B, AJ003147.1, DYDC2, MAD2L1BP, POLR2M, RIGI, ENSG00000272931, IDH3A, SLC22A5,
ZNF70, AC090912.1, DXO, GRPEL1, SLC43A2, NACA4P, MAPKAP1, FAXC, ZNF548, SYDE2, POFUT3, PKM, HR, PCOLCE2, TUBA3FP, TMEM222, LCDR, NOP53-AS1, VWA1, PTGS2, CTF1, MTA3, ENSG00000215878, CLASP1, PVALEF,
LYPD1, ENSG00000236021, MTA1, FBXO21, ENSG00000279362, ST8SIA1, TTC9C, ENSG00000255236, ENSG00000254607, SGCA, COA5, PALM2AKAP2, C9orf40, ITGA4, BAP1, AUP1, ZSWIM3, CACNB2, ENSG00000283485, XKRX, KANTR, WTIP, PTGER2, WDR82, PRR14L,
KREMEN1, RNA5S6, ERF, WDR77, CRIP1, PAK2, YIPF7, AC012508.2, AL445685.1, ATP6V0E2, RHBDF1, DNPEP, COL5A3, MIR4479, UBE2Q2P6, ZNF385A, NR2F1-AS1, KEAP1, TTC33, USP4, DIP2C, KIAA2013, TRBV5-6, EHHADH, MRPL50,
EXOSC10, ZFHX3, CTDSP1, SNORD43, UGCG, ENSG00000249806, AC104662.2, ZNF763, TOP2A, ENSG00000237139, ENSG00000263370, TMEM161B, SUMO3, TMEM201, GJB3, ARRDC4, TBKBP1, GRM5P1, FLJ30679, FHAD1, ETFA, LOC107986277, ENSG00000269514, CELF1, LACC1,
CYB5D1, LHX4, GSTZ1, RPL7AP27, ST8SIA4, DIXDC1, UBR5, FAM227B, ZNF77, CADM2, GRN, VEZT, IRX2, ELOVL7, ENSG00000236869, NEU3, SLC35A4, ATP6V1B1, CYP4F22, BCL2L14, SPA17, GRID2, MIR6508, ITSN1, GOLT1A,
FHIP1A, ERP44, ENSG00000259441, CAVIN2, ZFPM1, CFL1P1, ATAD3A, CARHSP1-DT, C8orf88, RFX4, CYP1B1, ACTG1, STXBP1, PDCL, AC007637.1, VTRNA1-3, KALRN, AC093503.1, ZBTB11, RNF128, CYP4F3, ENSG00000277035, ZNF333, KIF4A, MNMIP1,
NPHP3, DAD1, CD33, HSPA9, TMEM126B, GAR1-DT, UNC13A, ENSG00000166272, HOXC9, CLDN4, E2F3, ASNS, CCDC14, ZNF19, TBC1D22B, SOX2-OT, INTU, FRG1FP, KLC1, NDUFAF4, RIOX1, CWC27, ENSG00000256155, CDK11B, ADAM11,
AC064805.1, PSMD11, INTS5, AC010525.1, RSPRY1, RESF1, ENSG00000224680, RNU5B-1, AC008840.1, ENSG00000231584, LINC01816, GAPDH, ENSG00000224172, INKA2-AS1, APOA2, C16orf95-DT, ENSG00000256720, ENSG00000274167, NOVA1-DT, ENSG00000228043, NCCRP1, SLC5A3, RDX, ENSG00000229559, LCE1E,
ENSG00000270982, ZFYVE21, ENSG00000267594, SNX1, ENSG00000279257, TNFSF12-TNFSF13, TMEM234, SNORD116-3, TMEM62, TOMM40L, IL1R1, MT1X, ZNF471, HNRNPDL, GAS1RR, NDUFA3, AC147067.1, NOM1, AC022498.1, AC010139.1, UBE2N, SLC6A8, GPR78, IL10RA, APOO,
LPCAT1, LINC01970, NFX1, ENSG00000237947, ABRAXAS1, MMP2, ENSG00000237166, QSER1, SELENBP1, DLL4, CUL9, PIGF, B3GNT2, SDR16C5, NFU1, GCLM, AC093911.1, CAMK4, BTBD19, ENG, FASTK, THBS3, AL035701.1, LINC02090, KDELR2,
NLK, CDH22, FRRS1, ENSG00000225979, GOLPH3L, SLC35E3, LINC01336, MFSD2A, INSYN2B, BCDIN3D, AVPR1B, SNTB1, CROCCP2, GSTP1, TRAJ34, ANKRD30B, MYH10, TRAJ49, ITGB1BP1, ENSG00000258674, TRAV8-3, SEC14L1, MRPL14, OIP5-AS1, BAZ1B,
BLM, WDSUB1, RPL18AP15, SIGMAR1, C5orf34, EGOT, H3P32, ZNF254, ZNF337, MBNL2, YKT6, ATG101, CASP6, SLC12A9-AS1, FHL1P1, RBBP5, WDR25, PLD6, GDF9, CCNDBP1, SH3KBP1, HCG27, EP400, NECAB3, KCNA6-AS1,
MICU2, AC100835.1, ZBED3, ZMYND10, PSMD7, MPHOSPH9, SCAI, CYP2R1, AC112907.3, LOC102723834, AC008622.2, AC116366.1, FMC1, GNAT2, TMEM272, HYI, TOMM6, SH2D4B, CENPO, AC131391.1, MYO1C, COPA, ENSG00000253688, RHOXF1-AS1, ENSG00000270532,
AC111170.1, ENSG00000226441, NAT14, BROX, PTH1R, CGB2, MIR196A1, ATP6AP1, MIR1915, PRSS38, AGL, ENSG00000282306, ABO, ENSG00000272053, MACIR, OLFM3, ENSG00000223768, SLC25A20, SMO, NF1, DYRK1B, TOGARAM2, SCARNA17, GRAMD1A, ENSG00000216687,
ENSG00000270475, MT-TM, BCAR1, CIAO2B, TFE3, UBE4B, ASL, PPFIA1, LRFN3, ENSG00000234690, ATG13, CEMIP2, CSF1R, FNDC1-AS1, PPA2, FAT2, MIR548AL, LINC01972, HMGN3-AS1, CARD14, IGHV1-69, CLN6, TBC1D8, NIBAN3, ERLIN2,
TMEM215, HMGB2, TPM4, HNRNPD, TSNAX-DT, ENSG00000256825, LRRK1, CCR10, MANCR, MC3R, SAMM50, AC005779.2, TRMO, ENSG00000268510, PIM1, SPIN2A, ENSG00000252200, ENSG00000275645, TRMT44, SPNS2, LINC01426, LINC00635, TEAD4, GASK1A, CRAT,
CRYGC, RHBDD3, AP1B1, PTPN14, RPH3A, FBXW11, LOC286177, PRKCD, ENSG00000264834, RPL6, SBDS, CEP57L1, RNA5SP286, ENSG00000230284, ENSG00000235554, LINC00642, COL14A1, AC023509.3, TYK2, ENSG00000281501, ENSG00000224263, AL138966.2, GPATCH8, ENSG00000225028, VPS50,
AL391069.3, TRAF3IP2, RAB23, LRRC8C-DT, HOXD3, STAG3L4, LINC00424, NXT2, AC079414.3, TRAF3, ENSG00000268163, JHY, CDK2AP2, MYEF2, LIX1L, CUTC, AC011466.1, RNU4-2, PGAP3, DYNC2I2, ADCK5, LOC154449, LYAR, SMCO4, TMEM44,
SELENOM, AGO4, ASF1B, TMEM209, ADAM32, EARS2, DYSF, ENSG00000230201, RXRB, LITATS1, IL13RA1, AC004771.4, VLDLR, AC140725.1, MALSU1, DGKD, NKX3-2, PREX2, FAM86JP, SMIM7, BRSK1, RNASEK-C17orf49, COQ8B, ENSG00000234678, AC008753.2,
TMEM33, MDC1, LINC02098, SLC12A6, ENSG00000228015, ATP4A, TSLIG1, ZNF213, LRRC17, ENSG00000267764, ZNF649, RMND1, PIGW, CORO6, C9orf78, TULP4, ENSG00000244159, ADHFE1, GDF3, ENSG00000280351, ZSCAN32, ENSG00000279413, CECR2, TUBA1B, ENSG00000276685,
SEC23A, WIZ, ENSG00000229520, AC137630.3, DNAJC3, GATM, METRNL, DLX2-DT, ENSG00000197099, SMIM15, FAM86HP, BANF1, IGLV1-41, SHROOM1, AC064807.3, RPIA, DEPDC7, ENSG00000258653, ACTA2-AS1, FOXN3, LOC124905176, EFCAB13, ZSWIM6, ENSG00000249744, MIR3659HG,
TMEM266-AS1, RAB4A-AS1, F13A1, TBK1, MIR373, GNPAT, RGS14, IGFBP1, MIR130AHG, GCSHP2, MIR5191, ENSG00000257582, GIHCG, C1orf159, DZANK1, ZNF397, CHEK1, TYW1, E2F4, AC010336.3, SLC16A13, GATA3, GLIPR1L1, PTPRZ1, TMX2,
LINC01635, LOC100419318, OLFML2A, MAPK10, AL645939.4, IL7R, MIR4252, ENSG00000237352, MOCS3, H2AC20, DDX19A-DT, C6orf89, SNRPD2, AL450344.3, RPL7P3, DFFB, ATP12A, SSTR5-AS1, GDI2, FAM181A, RLN1, GMPPA, RIT1, SPON2, DHRS12,
ZFR2, CDO1, NDUFS5, ANO3, ENSG00000253549, MAVS, SEPTIN7, ENSG00000274647, AP006621.4, MISP, PPP1R11, ENSG00000250971, RASSF7, ZNF880, PROZ, DNAJC28, AC136475.3, BLTP1, EOLA2, ENSG00000251604, VEGFB, LHX9, MEIOC, STUM, ANP32A,
MKKS, PRODHLP, HTR3A, AC105137.2, ZMIZ1, OOEP, MAP4K1, SMYD3, LINC02210, ZPR1, SLC6A11, ZXDC, LINC00543, ENHO, ENSG00000236208, C1D, CCL22, AL391497.1, AL137779.1, AL590705.1, ENSG00000279925, CALCOCO2, SIAE, OLFM1, PHKG1,
SRCIN1, ZNF684, AL158835.2, MFF, POLA2, ENSG00000184012, TNK1, MDP1, CPSF6, IQGAP1, NEBL, DCXR-DT, TENT5A, A1BG-AS1, HECW1, LINC02404, TASOR2, ADAMTSL4, GAS2L1, LOC101927588, ENSG00000235354, ARHGAP8, ATOH8, CSRP2, SYS1,
ENSG00000231243, ACYP1, POFUT4, LINC02236, MIR4791, PIERCE2, ENSG00000258446, NANS, SYP, LGR4, ENSG00000237797, OSBP2, ENSG00000226510, UPF3B, PFN2, IREB2, ENSG00000226864, ZNF566-AS1, STIMATE, AP003774.1, ENSG00000225264, KLF15, AC009630.2, MYOZ3, PARP16,
SH3BGR, EVI5, ACER1, RINT1, ENSG00000064489, ENSG00000232022, ARCN1, STK11, MGAT4C, ARIH2, LOC105369147, LYN, MUC16, DYNLT3, CYP4V2, KPNA1, THOC1, PGD, AL359764.1, DEGS2, CRISPLD1, LINC01275, AC068675.1, MIDEAS, TRAF3IP3,
PPP1CA, FMO4, HEY1, PACRG, SCAMP4, COMMD6, SYN3, TFF1, UPP2, SLC18B1, AC125494.1, ZSCAN29, CIROZ, TAFAZZIN, SDHAP3, ENSG00000279609, PRPF18, STRADB, ENSG00000279164, MYH9, CIMIP2C, ARSK, NOX5, ZNF653, RPAP1,
AL136181.1, ENSG00000196605, NECTIN2, SEPTIN7P13, AFMID, PDCL2, RNA5SP481, CFAP119, SUN2, GYS1, LINC02530, C1orf21-DT, PAQR9, AL160408.3, CCDC30, AC005786.2, MAGEF1, RN7SL41P, CYP2D6, SLC16A4, ENSG00000237661, APRG1, IGLV6-57, CDC42EP2, HILPDA,
AC099567.1, IL12B, NPAS1, OPHN1, TPBGL, AC011498.1, CACNB4, STARD3, VAPB, SET, FTCD, LINC02846, CDC16, ATP5PB, CISH, RBM19, SLC43A3, UQCR10, HDAC3, MSMP, LINC01944, RPL10P15, TGFBR3, NSD1, ENSG00000257545,
TMEM50B, SNRPD3, ATP5MF-PTCD1, RASEF, GOSR1, ALDOC, CDC42SE2, EDA, EIF2S1, ABL1, ENSG00000251569, ENSG00000269471, MIR3935, POGLUT1, TSC22D1, RNU6-7, PLOD1, APOBEC3H, ABI3, HAUS3, CTNNA2, SNORA57, PGC, RGS7BP, OSCAR,
MID2, MED13, MROH6, RPL36A-HNRNPH2, MX2, WDR12, ENSG00000255916, LINC00112, TMEM132A, AC008551.1, MTERF4, ANAPC5, H4C16, SNORA74C-1, G6PC2, P2RX7, PGLS, SIAH1, CDK5, FIBCD1, NOC2L, RPS3, MAP1A, SVBP, SIPA1L1,
SEPTIN2, ROBO1, ZNF25-DT, THBS2, LARP7, RBM3, ANKS1B, RASSF6, USH1C, MED30, AC100791.2, UBE2Q1, CREBZF, SLC37A2, CTHRC1, TRIM34, ENSG00000260404, MARCHF4, AC012676.1, NSRP1, SH3GL2, DNAJC25-GNG10, SYT7, FDX1, AC108751.4,
PRDX5, EMX2, CHST6, COLEC11, MIR6894, SLC13A3, CHIT1, NDUFV3, ENSG00000265342, SPAG16, TRIM32, CFAP47, ZNF639, TP53I13, APP-DT, ZNF844, MLX, PRKAR1A, SAE1, EDIL3, NEU1, RAB17-DT, ENSG00000277718, LOC100505942, NUDT3,
ADGB-DT, PFKFB3, CTH, AP1S1, SMR3B, ENSG00000262708, SUCLG2, DPYSL4, FGFR3, TRA2B, UQCRH, RAB11FIP3, ENSG00000261071, ENSG00000266913, ITPKB-IT1, ROCK2, TIGD3, NCOA7, ENSG00000106540, SAXO5, TFEB, ISL1-DT, ANXA3, ACACA, RAB8B,
ACE2, CHD8, GAREM1, SEC11C, G0S2, SPIDR, SLC35F6, ZNF223, JARID2-AS1, ADAM23, NCF2, SNORD115-22, DLG4, P2RY6, ANKEF1, VKORC1, RN7SL160P, COX10-DT, ENSG00000257327, SCARNA13, ENSG00000249996, ENSG00000268266, MCC, TBCCD1, TAF1B,
GOLGA8A, MRPL20-AS1, CXCL16, COX14, C10orf120, HSPB3, CDIPTOSP, RAB13, ANKRD35, KSR2, SIPA1L3, HSD17B1, MPHOSPH8, AC137590.2, MROCKI, GRAMD1C, CLBA1, COL1A1, ITGB3BP, TMPPE, TRIR, AC233992.3, ZNF184, NPIPB2, ENSG00000261039,
PLP2, PCNAP4, ZNF304, SAMD13, TMEM170B, LINC02280, ZFYVE26, ENSG00000237298, POLR1C, PEX13, SLURP1, ENSG00000233975, RPL21P117, GNA15, IGLV7-46, ENSG00000224136, RPUSD2, HMGA2-AS1, YWHAE, PIK3CD-AS2, TMEM42, AL355306.2, RN7SKP57, COX19, RNA5SP40,
ENSG00000254610, FAM237B, RPL22, CFAP58-DT, VPS72, ENSG00000238058, KBTBD11-OT1, RBM43, H2BC27P, LINC01011, AC027307.1, CBX3, RBM26-AS1, ENSG00000245281, BANP, AC004839.2, WRAP73, LINC01148, ENSG00000230310, SLC25A24, PIGQ, AL136376.1, DNASE1L1, ARL4D, KLF17,
MOSMO, MALT1, ENSG00000230091, ZBTB22, PKIA, ZNF738, AGTR1, PGLS-DT, BRD4, CADPS, Z83851.2, ENSG00000224758, SMIM30, STX18, MIR616, MRPL58, AL121761.1, COL5A1, ZNF66, ZWINT, TTC28-AS1, AC051649.1, ENSG00000262619, SPACA5, TRPC3,
AC004160.1, PCSK1, CHMP1A, PEF1, ENSG00000260173, CENPVL3, B3GALT9, ACSL5, AC010907.2, DUS4L, ENSG00000235449, MYLK3, MEMO1, CLSPN, VWA5A, ENSG00000250362, AC015818.8, ENSG00000259717, GSE1, ENSG00000270299, STK4, GALE, AC010271.2, ENSG00000218672, H2BC16P,
AL589843.1, ITPR1, AC068189.1, WDR5B-DT, GRM8, SMAD6, TRPV3, GATAD2B, TRMT13, PDE1A, ENSG00000273066, RPL4P6, LOC101928389, TMEM18-DT, AC092687.2, PEDS1, IGHV3-22, ZNF793, MIEF1, AL354811.1, ENSG00000251003, CD70, CENPS, RAB11B-AS1, ENSG00000178636,
ACBD4, DOK4, ENSG00000280194, RPL23AP21, CYB5R4, RPL5, CLUHP3, ZW10, CEACAM21, PRKCH-AS1, ITGAL, SF3A1, LCMT1, CRAMP1, KAT5, RNU6-859P, CCNE2, GGPS1, DGUOK, ZNF267, PSMC3, IGF2BP3, RILPL1, TP53BP1, CRBN,
KDM3B, TIAM2, IVL, TRIM24, AC105105.1, PLA2G15, HNRNPA1P49, SACK1B, SLC25A12, LINC02366, SLC7A11, TMEM220-AS1, LRP2, ADRA2B, GPHRB, GALNT17, ENO3, BRF1, ENSG00000249679, TMEM128, ENSG00000232412, GNG2, ZNF785, LINC01353, AC133552.5,
CYFIP1, IGSF8, ENSG00000251670, AC021739.5, TNC, UPF3A, GAU1, AC134682.1, RMND5B, HMGCS1, ACTR6, LINC01535, CPPED1, ENSG00000226025, TOM1, GAS2, AC090844.2, SLTM, AL122125.1, RN7SL346P, RNU7-90P, EIF4E1B, AC138230.1, ENSG00000230084, C1orf53,
TMEM219, EVPLL, SUB1, LOC124904631, PPP1R9B, NME6, HECTD2, SPEN, ENSG00000230216, BCR, CIITA, TMUB2, NIP7, CCDC144A, ABHD4, ZFHX4, PPM1E, ENSG00000183929, ZBTB12, CALM3, MLF2, LINC00488, KIF23, EIF1B, PLXNB3,
ABCD2, LOC100996437, ZNF121, OXCT1, SMG7, RAB33A, TRBV30, MKRN2OS, PAQR6, ENSG00000250770, NFATC4, NDRG2, DDX11, BCLAF1, SLC60A1, ABCC13, KRABD4, COX6A1, ZMIZ1-AS1, BLOC1S5, ENSG00000238137, PNPLA2, FOXA1, LINC01115, ENSG00000272894,
ZNF732, AC079447.1, UBR3, EHMT1, WTAPP1, NUCKS1, LPGAT1-AS1, AC131254.2, WDR19, DNAAF4, COMP, EXD1, ENSG00000268744, IQGAP3, PATL2, DNAAF4-CCPG1, AL162724.1, SENP5, NDUFA10, TRIM21, MOSPD1, MIR4512, GMFB, CCDC125, ENSG00000255726,
ZNF268, ENDOG, ELFN2, COL4A3, VMA21, LLPH-DT, SELENOI, TNNI1, AL513327.1, ENSG00000234775, CD320, AL358781.1, ALG3, ZDHHC14, NDUFAB1, HCCS, POLR3GL, PNMA8B, LSAMP, ENSG00000227589, AATF, SLC12A9, TRDD3, RAVER1, ENSG00000267145,
ABCC8, CHKB, NRARP, ENSG00000232117, HEXIM2-AS2, LINC00960, PGM5P3-AS1, TOGARAM1, INTS9, NRP2, CCL15, NOL6, WWC2, TGIF2, NR5A2, FHIP1B, ENSG00000280890, MTRES1, APC, RPRD1A, LGI4, KTN1-AS1, OSBPL10, SPRYD4, LOC110467521

Factor: RBPJ (recombination signal binding protein for immunoglobulin kappa J region)
